Organism: Danio rerio
Source: FishEnrichr library Phenotype GeneRIF
Set type: genes linked to the term through PubMed papers that mention both

Genes (10):
192346, galr2b, kcnn1b, klf6a, klf7a, nrp1a, nrp2b, pvalb7, s100b, spred2b

Gene set: olfactory nerve formation
